Gene set: ITGB1BP1
Species: Homo sapiens
Database: Harmonizome dataset Pathway Commons Protein-Protein Interactions
Description: integrin beta 1 binding protein 1. The cytoplasmic domains of integrins are essential for cell adhesion. The protein encoded by this gene binds to the beta1 integrin cytoplasmic domain. The interaction between this protein and beta1 integrin is highly specific. Two isoforms of this protein are derived from alternatively spliced transcripts. The shorter form of this protein does not interact with the beta1 integrin cytoplasmic domain. The longer form is a phosphoprotein and the extent of its phosphorylation is regulated by the cell-matrix interaction, suggesting an important role of this protein during integrin-dependent cell adhesion. [provided by RefSeq, Jul 2008] (NCBI Entrez Gene Database, 9270)
Link: http://www.ncbi.nlm.nih.gov/gene/9270
Set type: interacting protein
Association: protein-protein associations from low-throughput or high-throughput protein-protein interaction data
Measurement: association by data aggregation

Genes (15):
APP CAMK2A EEF1A1 FAF1 GSDME ITGB1 KRIT1 LRP1 LRP2 LRP8 NME2 SLC35F5 TANK UBC UTRN
